GO term: regulation of mitotic cell cycle, embryonic
Species: Caenorhabditis elegans
Database: Gene Ontology annotations
Description: Any process that modulates the frequency, rate or extent of replication and segregation of genetic material in the embryo.
Identifier: GO:0009794
Synonyms: embryonic mitotic cell cycle modulation; embryonic mitotic cell cycle regulation; modulation of embryonic mitotic cell cycle progression; regulation of embryonic mitotic cell cycle; regulation of embryonic mitotic cell cycle progression; regulation of progression through embryonic mitotic cell cycle
Parent terms: is a regulation of mitotic cell cycle
Regulates: regulates mitotic cell cycle, embryonic
Child terms with annotated genes: positive regulation of mitotic cell cycle, embryonic (7)
Aspect: biological process
Evidence codes: IGI genetic interaction; IMP mutant phenotype

Genes annotated directly (12):
- atx-2 (Ataxin-2 homolog;Sm domain-containing protein): involved in, IGI with szy-20 PMID:27689799; IGI with szy-20, zyg-1 PMID:27689799; IGI with tbg-1 PMID:27689799; IGI with zyg-1 PMID:27689799; 1 more
- cks-1 (Cyclin-dependent kinases regulatory subunit): involved in, IMP PMID:11102813
- klp-7 (Kinesin-like protein): involved in, IGI with UniProtKB:G5ED29 PMID:27689799
- npp-13 (Nuclear pore protein): involved in, IMP PMID:12937276
- npp-3 (Nuclear Pore complex Protein): involved in, IMP PMID:12937276
- pab-1 (Polyadenylate-binding protein): involved in, IGI with szy-20 PMID:27689799; IGI with szy-20, zyg-1 PMID:27689799; IGI with zyg-1 PMID:27689799
- szy-20 (SUZ domain-containing protein;Suppressor of zyg-1 protein 20): involved in, IGI with UniProtKB:G5ED29 PMID:27689799; IGI with UniProtKB:G5ED29, zyg-1 PMID:27689799; IGI with zyg-1 PMID:27689799; IGI with zyg-1, pab-1 PMID:27689799; 1 more
- taf-10 (Transcription initiation factor TFIID subunit 10): involved in, IMP PMID:11566890
- taf-4 (Transcription initiation factor TFIID subunit 4): involved in, IMP PMID:11566890
- taf-9 (Transcription initiation factor TFIID subunit 9): involved in, IMP PMID:11566890
- tbg-1 (Tubulin gamma chain): involved in, IGI with UniProtKB:G5ED29 PMID:27689799
- zyg-1 (putative serine/threonine-protein kinase zyg-1): involved in, IGI with UniProtKB:G5ED29 PMID:27689799; IGI with UniProtKB:G5ED29, szy-20 PMID:27689799; IGI with szy-20 PMID:27689799; IGI with szy-20, pab-1 PMID:27689799; 1 more

Further genes annotated to more specific terms (4):
cdc-48.1, npp-1, spd-5, ubxn-3
